Organism: Gallus gallus
Source: Gene Ontology annotations
Aspect: molecular function
Evidence codes: IBA biological aspect of ancestor

Shown not to apply (1):
- THNSL2: enables, IBA

GO term: threonine synthase activity
Catalysis of the reaction: O-phospho-L-homoserine + H2O = L-threonine + phosphate.
Identifier: GO:0004795
Parent terms: is a carbon-oxygen lyase activity, acting on phosphates
